Organism: Mus musculus
Source: miEAA, GO Annotations indirect mature

microRNAs (4):
mmu-miR-219a-5p mmu-miR-340-5p mmu-miR-223-3p mmu-miR-362-5p

microRNA set: platelet-derived growth factor alpha-receptor activity (GO:0005018)
